# hops complex

Organism: Homo sapiens
Source: Harmonizome dataset GO Cellular Component Annotations 2015
Set type: cellular component

A multimeric protein complex that associates with the vacuolar membrane, late endosomal (multivesicular body) and lysosomal membranes. HOPS is a tethering complex involved in vesicle fusion. (Gene Ontology, GO_0030897)

Genes (12):
HOOK2, HOOK3, VPS18, HOOK1, VIPAS39, VPS16, VPS33B, VPS41, VPS11, VPS33A, AKTIP, VPS39

Link: http://amigo.geneontology.org/amigo/term/GO:0030897
